Gene list: HCFC1 (part 1 of 4)
Species: Homo sapiens
Database: Harmonizome dataset ENCODE Transcription Factor Targets
Description: host cell factor C1. This gene is a member of the host cell factor family and encodes a protein with five Kelch repeats, a fibronectin-like motif, and six HCF repeats, each of which contains a highly specific cleavage signal. This nuclear coactivator is proteolytically cleaved at one of the six possible sites, resulting in the creation of an N-terminal chain and the corresponding C-terminal chain. The final form of this protein consists of noncovalently bound N- and C-terminal chains. The protein is involved in control of the cell cycle and transcriptional regulation during herpes simplex virus infection. Alternatively spliced variants which encode different protein isoforms have been described; however, not all variants have been fully characterized. [provided by RefSeq, Jul 2008] (NCBI Entrez Gene Database, 3054)
Link: http://www.ncbi.nlm.nih.gov/gene/3054
Set type: transcription factor
Association: target gene-transcription factor associations by binding of transcription factor near transcription start site of gene
Measurement: transcription factor DNA-binding by ChIP-seq

Genes (10896):
A4GALT, AAAS, AACS, AADAT, AAGAB, AAK1, AAMDC, AAMP, AANAT, AAR2, AARS1, AARS2, AARSD1, AASDH, AASDHPPT, AATF, ABAT, ABCA1, ABCA11P, ABCA15P, ABCA17P, ABCA2, ABCA3, ABCA5, ABCA7,
ABCA8, ABCB10, ABCB6, ABCB7, ABCB8, ABCB9, ABCC1, ABCC10, ABCC4, ABCC5, ABCD1, ABCD2, ABCD3, ABCD4, ABCE1, ABCF1, ABCF2, ABCF3, ABCG2, ABHD1, ABHD10, ABHD11, ABHD12, ABHD13, ABHD14A,
ABHD14A-ACY1, ABHD14B, ABHD15, ABHD16A, ABHD17A, ABHD17B, ABHD17C, ABHD18, ABHD2, ABHD3, ABHD4, ABHD5, ABHD6, ABHD8, ABI1, ABI2, ABI3, ABITRAM, ABL1, ABL2, ABLIM2, ABLIM3, ABO, ABR, ABRACL,
ABRAXAS1, ABRAXAS2, ABT1, ABTB1, ABTB2, ABTB3, ACAA1, ACAA2, ACACA, ACAD10, ACAD11, ACAD8, ACAD9, ACADL, ACADM, ACADS, ACADSB, ACADVL, ACAP2, ACAP3, ACAT1, ACAT2, ACBD3, ACBD4, ACBD5,
ACBD6, ACBD7, ACCS, ACD, ACE, ACER2, ACER3, ACHE, ACIN1, ACKR1, ACKR3, ACLY, ACO1, ACO2, ACOT13, ACOT2, ACOT7, ACOT8, ACOT9, ACOX1, ACOX3, ACP1, ACP2, ACP6, ACSF2,
ACSF3, ACSL1, ACSL3, ACSL4, ACSL5, ACSL6, ACSM1, ACSM3, ACSM4, ACSS2, ACTB, ACTG1, ACTL10, ACTL6A, ACTL6B, ACTL8, ACTMAP, ACTN1, ACTN2, ACTN3, ACTN4, ACTR10, ACTR1A, ACTR1B, ACTR2,
ACTR3, ACTR3B, ACTR3C, ACTR5, ACTR6, ACTR8, ACVR1, ACVR1B, ACVR2A, ACVR2B, ACVRL1, ACY1, ACY3, ACYP1, ACYP2, ADA, ADAM10, ADAM15, ADAM17, ADAM19, ADAM22, ADAM23, ADAM3A, ADAM9, ADAMTS1,
ADAMTS10, ADAMTS14, ADAMTS2, ADAMTS3, ADAMTS4, ADAMTS6, ADAMTS7, ADAMTS8, ADAMTSL2, ADAMTSL4, ADAMTSL5, ADAR, ADARB1, ADAT1, ADAT2, ADAT3, ADCK1, ADCK2, ADCK5, ADCY3, ADCY5, ADCY6, ADCY9, ADCYAP1, ADD1,
ADD2, ADD3, ADGB, ADGRA2, ADGRA3, ADGRB2, ADGRB3, ADGRD1, ADGRE2, ADGRE5, ADGRF3, ADGRG3, ADGRG5, ADGRL1, ADGRL3, ADGRV1, ADH5, ADI1, ADIPOR1, ADIPOR2, ADIRF, ADISSP, ADK, ADM, ADM2,
ADNP, ADNP2, ADO, ADORA2A, ADORA2B, ADPGK, ADPRH, ADPRM, ADPRS, ADRA2B, ADRA2C, ADRB2, ADRB3, ADRM1, ADSL, ADSS1, ADSS2, ADTRP, AEBP2, AEN, AFAP1-AS1, AFDN, AFDN-DT, AFF1, AFF4,
AFG1L, AFG2A, AFG2B, AFG3L1P, AFG3L2, AFMID, AFTPH, AGA, AGAP1, AGAP3, AGBL2, AGBL3, AGBL4, AGBL5, AGER, AGFG1, AGFG2, AGGF1, AGK, AGL, AGMAT, AGO1, AGO2, AGO3, AGO4,
AGPAT1, AGPAT2, AGPAT3, AGPAT4, AGPAT5, AGPS, AGRN, AGTPBP1, AGTRAP, AHCTF1, AHCY, AHCYL1, AHCYL2, AHDC1, AHI1, AHI1-DT, AHNAK, AHR, AHSA1, AHSA2P, AHSG, AIDA, AIF1, AIF1L, AIFM1,
AIFM2, AIG1, AIM2, AIMP1, AIMP2, AIP, AIPL1, AIRIM, AJM1, AJUBA, AK1, AK2, AK3, AK4, AK7, AK8, AK9, AKAIN1, AKAP1, AKAP10, AKAP11, AKAP13, AKAP17A, AKAP19, AKAP5,
AKAP7, AKAP8, AKAP8L, AKAP9, AKIP1, AKIRIN1, AKIRIN2, AKNA, AKR1A1, AKR1B1, AKR1B10, AKR1B15, AKR1E2, AKR7A2, AKT1, AKT1S1, AKT2, AKTIP, ALAD, ALAS1, ALCAM, ALDH16A1, ALDH18A1, ALDH1A2, ALDH1B1,
ALDH1L2, ALDH2, ALDH3A2, ALDH4A1, ALDH5A1, ALDH6A1, ALDH7A1, ALDH9A1, ALDOA, ALDOC, ALG1, ALG10, ALG10B, ALG11, ALG12, ALG13, ALG14, ALG2, ALG3, ALG5, ALG6, ALG8, ALG9, ALK, ALKBH1,
ALKBH2, ALKBH3, ALKBH4, ALKBH5, ALKBH6, ALKBH7, ALKBH8, ALMS1, ALOX12, ALOX5, ALOXE3, ALPK1, ALPL, ALS2, ALS2CL, ALX4, ALYREF, AMACR, AMBRA1, AMD1, AMD1P2, AMDHD1, AMDHD2, AMER1, AMER3,
AMFR, AMHR2, AMIGO1, AMIGO2, AMMECR1, AMMECR1L, AMN1, AMOTL1, AMOTL2, AMPD2, AMPH, AMT, AMZ1, AMZ2, AMZ2P1, ANAPC1, ANAPC10, ANAPC11, ANAPC13, ANAPC15, ANAPC16, ANAPC2, ANAPC4, ANAPC5, ANAPC7,
ANG, ANGEL1, ANGEL2, ANGPTL4, ANGPTL5, ANGPTL6, ANK1, ANKEF1, ANKFY1, ANKH, ANKHD1, ANKHD1-EIF4EBP3, ANKIB1, ANKLE1, ANKLE2, ANKMY1, ANKMY2, ANKRA2, ANKRD10, ANKRD11, ANKRD12, ANKRD13A, ANKRD13B, ANKRD13C, ANKRD13C-DT,
ANKRD13D, ANKRD16, ANKRD17, ANKRD18A, ANKRD18B, ANKRD18DP, ANKRD2, ANKRD20A4P, ANKRD24, ANKRD26, ANKRD27, ANKRD28, ANKRD30BL, ANKRD31, ANKRD33, ANKRD34A, ANKRD34C, ANKRD36, ANKRD36B, ANKRD37, ANKRD39, ANKRD40, ANKRD42, ANKRD44, ANKRD45,
ANKRD46, ANKRD49, ANKRD50, ANKRD52, ANKRD53, ANKRD54, ANKRD6, ANKRD63, ANKRD9, ANKS1A, ANKS1B, ANKS3, ANKS6, ANKZF1, ANLN, ANO10, ANO6, ANO8, ANO9, ANP32A, ANP32B, ANP32E, ANPEP, ANTKMT, ANTXR1,
ANTXR2, ANXA11, ANXA2, ANXA2P2, ANXA2R, ANXA3, ANXA4, ANXA5, ANXA6, ANXA7, AOPEP, AP1AR, AP1B1, AP1G1, AP1G2, AP1M1, AP1S1, AP1S2, AP1S3, AP2A1, AP2A2, AP2B1, AP2M1, AP2S1, AP3B1,
AP3B2, AP3D1, AP3M1, AP3M2, AP3S1, AP3S2, AP4B1, AP4E1, AP4M1, AP4S1, AP5B1, AP5M1, AP5S1, AP5Z1, APAF1, APBA1, APBA3, APBB1, APBB1IP, APBB2, APBB3, APC, APEH, APEX1, APEX2,
APH1A, APH1B, API5, APIP, APLF, APLNR, APLP2, APMAP, APOA1, APOA5, APOB, APOBEC3B, APOBEC3C, APOBR, APOC2, APOC4, APOC4-APOC2, APOD, APOL1, APOL2, APOL6, APOLD1, APOM, APOO, APOOL,
APP, APPBP2, APPL1, APPL2, APRT, APTX, AQP10, AQP11, AQP3, AQP6, AQP7, AQP8, AQR, ARAF, ARAP1, ARAP2, ARAP3, ARB2A, ARB2BP, ARC, ARCN1, AREL1, ARF1, ARF3, ARF4,
ARF5, ARF6, ARFGAP1, ARFGAP2, ARFGAP3, ARFGEF1, ARFGEF2, ARFIP1, ARFIP2, ARFRP1, ARG2, ARGLU1, ARHGAP1, ARHGAP10, ARHGAP11A, ARHGAP11B, ARHGAP12, ARHGAP17, ARHGAP18, ARHGAP19, ARHGAP19-SLIT1, ARHGAP21, ARHGAP22, ARHGAP23, ARHGAP24,
ARHGAP25, ARHGAP26, ARHGAP27, ARHGAP28, ARHGAP29, ARHGAP30, ARHGAP31, ARHGAP33, ARHGAP35, ARHGAP39, ARHGAP4, ARHGAP42, ARHGAP44, ARHGAP45, ARHGAP5, ARHGAP5-AS1, ARHGAP9, ARHGDIA, ARHGDIB, ARHGEF1, ARHGEF10, ARHGEF11, ARHGEF12, ARHGEF16, ARHGEF17,
ARHGEF18, ARHGEF2, ARHGEF25, ARHGEF3, ARHGEF39, ARHGEF4, ARHGEF40, ARHGEF6, ARHGEF7, ARHGEF9, ARID1A, ARID1B, ARID2, ARID3A, ARID3B, ARID4A, ARID4B, ARID5A, ARID5B, ARIH1, ARIH2, ARIH2OS, ARK2C, ARK2N, ARL1,
ARL10, ARL11, ARL13B, ARL14EP, ARL15, ARL16, ARL2, ARL2-SNX15, ARL2BP, ARL3, ARL4A, ARL4C, ARL4D, ARL5A, ARL5B, ARL5C, ARL6, ARL6IP1, ARL6IP4, ARL6IP5, ARL6IP6, ARL8A, ARL8B, ARMC1, ARMC10,
ARMC2, ARMC5, ARMC6, ARMC7, ARMC8, ARMC9, ARMCX3, ARMCX5, ARMCX5-GPRASP2, ARMCX6, ARMH1, ARMH3, ARMH4, ARNT, ARPC1A, ARPC1B, ARPC2, ARPC3, ARPC4, ARPC4-TTLL3, ARPC5, ARPC5L, ARPP19, ARRB1, ARRB2,
ARRDC1, ARRDC1-AS1, ARRDC2, ARRDC3, ARRDC4, ARSA, ARSB, ARSD, ARSG, ARSK, ART1, ART5, ARTN, ARV1, ARVCF, ARX, AS3MT, ASAH1, ASAH2B, ASAP2, ASAP3, ASB1, ASB13, ASB15, ASB16-AS1,
ASB3, ASB6, ASB7, ASB8, ASB9P1, ASCC1, ASCC2, ASCC3, ASCL4, ASF1A, ASF1B, ASGR1, ASH1L, ASH2L, ASIC1, ASIC4, ASL, ASNS, ASNSD1, ASPH, ASPHD1, ASPHD2, ASPM, ASPNAT, ASPSCR1,
ASRGL1, ASS1, ASTE1, ASXL1, ASXL2, ATAD1, ATAD2, ATAD2B, ATAD3A, ATAD3B, ATAD5, ATAT1, ATE1, ATF1, ATF2, ATF3, ATF4, ATF5, ATF6, ATF6B, ATF7, ATF7IP, ATF7IP2, ATG10, ATG101,
ATG12, ATG13, ATG14, ATG16L1, ATG16L2, ATG2A, ATG2B, ATG3, ATG4A, ATG4B, ATG4C, ATG4D, ATG5, ATG7, ATG9A, ATIC, ATL1, ATL2, ATL3, ATM, ATMIN, ATN1, ATOH7, ATOH8, ATOSA,
ATOSB, ATOX1, ATP10D, ATP11A, ATP11B, ATP11C, ATP13A1, ATP13A2, ATP13A3, ATP1A1, ATP1A1-AS1, ATP1B1, ATP1B2, ATP1B3, ATP2A1, ATP2A2, ATP2A3, ATP2B1, ATP2B4, ATP2C1, ATP5F1A, ATP5F1B, ATP5F1C, ATP5F1D, ATP5F1E,
ATP5IF1, ATP5MC1, ATP5MC2, ATP5MC3, ATP5ME, ATP5MF, ATP5MF-PTCD1, ATP5MG, ATP5MJ, ATP5PB, ATP5PD, ATP5PF, ATP5PO, ATP6AP1, ATP6AP2, ATP6V0A1, ATP6V0A2, ATP6V0B, ATP6V0C, ATP6V0CP3, ATP6V0D1, ATP6V0E1, ATP6V0E2, ATP6V1A, ATP6V1B2,
ATP6V1C1, ATP6V1D, ATP6V1E1, ATP6V1F, ATP6V1G1, ATP6V1G2, ATP6V1H, ATP7A, ATP7B, ATP8A1, ATP8B2, ATP8B3, ATP9A, ATP9B, ATPAF1, ATPAF2, ATPSCKMT, ATR, ATRAID, ATRIP, ATRN, ATRNL1, ATRX, ATXN1, ATXN10,
ATXN1L, ATXN2, ATXN2L, ATXN3, ATXN7, ATXN7L1, ATXN7L2, ATXN7L3, ATXN7L3B, AUH, AUNIP, AUP1, AURKA, AURKAIP1, AURKB, AURKC, AUTS2, AVEN, AVL9, AVPI1, AVPR2, AXDND1, AXIN1, AXIN2, AZI2,
AZIN1, AZIN2, B2M, B3GALNT1, B3GALNT2, B3GALT4, B3GALT6, B3GAT2, B3GAT3, B3GLCT, B3GNT1, B3GNT2, B3GNT4, B3GNT5, B3GNT7, B3GNT9, B4GALNT1, B4GALNT3, B4GALT1, B4GALT2, B4GALT3, B4GALT4, B4GALT5, B4GALT6, B4GALT7,
B9D1, B9D2, BABAM1, BABAM2, BACC1, BACE1, BACH1, BACH2, BAD, BAG1, BAG2, BAG3, BAG4, BAG5, BAG6, BAGE, BAGE2, BAGE3, BAGE4, BAGE5, BAHCC1, BAHD1, BAIAP2, BAIAP2L1, BAIAP3,
BAK1, BAMBI, BANF1, BANK1, BANP, BAP1, BARD1, BARHL1, BARX2, BATF, BATF2, BATF3, BAX, BAZ1A, BAZ1B, BAZ2A, BAZ2B, BBC3, BBIP1, BBLN, BBOF1, BBS1, BBS10, BBS12, BBS2,
BBS4, BBS5, BBS7, BBS9, BBX, BCAM, BCAP29, BCAP31, BCAR1, BCAR3, BCAS2, BCAS3, BCAS4, BCAT1, BCAT2, BCCIP, BCDIN3D, BCHE, BCKDHA, BCKDHB, BCKDK, BCL10, BCL11A, BCL2, BCL2A1,
BCL2L1, BCL2L11, BCL2L12, BCL2L13, BCL2L15, BCL2L2, BCL2L2-PABPN1, BCL3, BCL6, BCL6B, BCL7A, BCL7B, BCL7C, BCL9, BCL9L, BCLAF1, BCLAF3, BCO2, BCOR, BCORL1, BCR, BCRP2, BCS1L, BDH2, BDNF-AS,
BDP1, BECN1, BEND3, BEND4, BEND5, BEND6, BEND7, BEST1, BEST4, BET1, BET1L, BEX2, BEX4, BEX5, BFAR, BFSP1, BHLHE40, BHLHE41, BHMT, BICC1, BICD1, BICD2, BICDL1, BICDL3P, BICRA,
BID, BIN1, BIN2, BIN3, BIRC2, BIRC3, BIRC5, BIRC6, BIVM, BKGD, BLCAP, BLM, BLMH, BLOC1S1, BLOC1S1-RDH5, BLOC1S2, BLOC1S3, BLOC1S4, BLOC1S5, BLOC1S5-TXNDC5, BLOC1S6, BLTP1, BLTP2, BLVRA, BLVRB,
BLZF1, BMAL1, BMAL2, BMF, BMI1, BMP1, BMP2, BMP2K, BMP8A, BMP8B, BMPER, BMPR1A, BMPR2, BMS1, BMS1P4, BNC2, BNIP1, BNIP2, BNIP3, BNIP3L, BOC, BOD1, BOD1L1, BOD1L2, BOK,
BOLA1, BOLA2, BOLA3, BOLA3-DT, BOLL, BOP1, BORA, BORCS5, BORCS6, BORCS7, BORCS7-ASMT, BORCS8, BORCS8-MEF2B, BPGM, BPHL, BPIFA2, BPNT1, BPNT2, BPTF, BRAF, BRAP, BRAT1, BRCA1, BRCA2, BRCC3,
BRD1, BRD10, BRD2, BRD3, BRD3OS, BRD4, BRD7, BRD8, BRD9, BRDT, BRF1, BRF2, BRI3BP, BRIP1, BRIX1, BRK1, BRME1, BRMS1, BRMS1L, BROX, BRPF1, BRPF3, BRSK2, BRWD1, BRWD1-AS1,
BRWD3, BSCL2, BSDC1, BSG, BSN, BSN-DT, BSPRY, BST2, BSX, BTAF1, BTBD1, BTBD10, BTBD17, BTBD18, BTBD19, BTBD2, BTBD3, BTBD6, BTBD7, BTBD8, BTBD9, BTD, BTF3, BTF3L4, BTG1,
BTG2, BTG3, BTK, BTN2A1, BTN2A3P, BTN3A1, BTN3A2, BTN3A3, BTNL2, BTRC, BUB1, BUB1B, BUB3, BUD13, BUD31, BYSL, BZW1, BZW2, C10orf71, C10orf88, C10orf95, C11orf21, C11orf24, C11ORF48, C11orf52,
C11orf58, C11orf65, C11orf68, C11orf71, C11orf86, C11orf91, C11orf96, C12orf43, C12orf57, C12orf60, C14orf119, C14orf39, C14orf93, C15orf40, C15orf61, C16orf46, C16orf54, C16orf86, C16orf90, C16orf95, C17orf100, C17orf58, C17orf75, C18ORF21, C18orf32,
C18orf54, C19orf12, C19orf25, C19orf33, C19orf44, C19orf47, C19orf48P, C19orf53, C19orf73, C19orf81, C1D, C1GALT1, C1GALT1C1, C1orf115, C1orf116, C1orf122, C1orf159, C1orf174, C1orf198, C1orf21, C1orf216, C1orf220, C1orf35, C1orf50, C1orf52,
C1orf53, C1orf54, C1orf74, C1QBP, C1QC, C1QL4, C1R, C1RL, C1RL-AS1, C20orf144, C20orf173, C20orf203, C20orf96, C21orf58, C21orf91, C22orf15, C22orf23, C22orf39, C22orf46P, C2CD2, C2CD2L, C2CD3, C2CD4A, C2CD4B, C2CD5,
C2orf15, C2orf42, C2orf68, C2orf69, C2orf76, C2orf81, C3AR1, C3orf18, C3orf38, C3orf52, C3orf80, C4orf33, C4orf36, C4orf46, C5AR1, C5orf15, C5orf22, C5orf24, C5orf34, C5orf52, C5orf58, C5orf63, C6orf118, C6orf120, C6orf136,
C6orf47, C6orf52, C6orf62, C6orf89, C7orf25, C8G, C8orf33, C8orf34, C8orf44, C8orf44-SGK3, C8orf58, C8orf74, C8orf76, C8orf82, C9orf163, C9orf40, C9orf43, C9orf50, C9orf72, C9orf78, C9orf85, CA1, CA11, CA13, CA14,
CA2, CA5B, CA5BP1, CA8, CAAP1, CAB39, CAB39L, CABIN1, CABLES2, CABP1, CABYR, CACFD1, CACNA1A, CACNA1F, CACNA1H, CACNA1S, CACNA2D4, CACNB1, CACNB3, CACNG2, CACNG3, CACNG7, CACTIN, CACTIN-AS1, CACUL1,
CACYBP, CAD, CADM1, CADM2, CADM4, CADPS, CAGE1, CAHM, CALB1, CALB2, CALCOCO1, CALCOCO2, CALCRL, CALHM5, CALM1, CALM2, CALM3, CALML4, CALR, CALR3, CALU, CAMK1D, CAMK2B, CAMK2D, CAMK2G,
CAMK2N1, CAMK2N2, CAMK4, CAMKK1, CAMKK2, CAMKMT, CAMLG, CAMSAP1, CAMSAP2, CAMTA1, CAMTA2, CAND1, CAND2, CANT1, CANX, CAP1, CAPG, CAPN1, CAPN10, CAPN15, CAPN2, CAPN5, CAPN7, CAPNS1, CAPRIN1,
CAPRIN2, CAPS2, CAPZA1, CAPZA2, CAPZB, CARD10, CARD11, CARD19, CARD6, CARD8, CARD8-AS1, CARD9, CARF, CARHSP1, CARINH, CARM1, CARMIL1, CARMIL3, CARNMT1, CARS1, CARS2, CASC2, CASC3, CASD1, CASK,
CASKIN1, CASKIN2, CASP2, CASP3, CASP6, CASP7, CASP8, CASP8AP2, CASP9, CASS4, CAST, CASTOR1, CASTOR2, CASTOR3P, CASZ1, CAT, CATIP, CATSPER2, CATSPER2P1, CATSPER4, CATSPERD, CATSPERG, CAV1, CAV2, CAVIN1,
CAVIN2, CAVIN3, CBARP, CBFA2T2, CBFA2T3, CBFB, CBL, CBLB, CBLIF, CBLL1, CBLN1, CBLN3, CBLN4, CBR1, CBR4, CBS, CBX1, CBX2, CBX3, CBX3P2, CBX4, CBX5, CBX6, CBX7, CBX8,
CBY1, CC2D1A, CC2D1B, CC2D2B, CCAR1, CCAR2, CCBE1, CCDC102A, CCDC102B, CCDC106, CCDC107, CCDC110, CCDC112, CCDC116, CCDC117, CCDC12, CCDC121, CCDC122, CCDC124, CCDC126, CCDC127, CCDC13, CCDC134, CCDC136, CCDC137,
CCDC138, CCDC14, CCDC142, CCDC144BP, CCDC144CP, CCDC146, CCDC148, CCDC15, CCDC150, CCDC152, CCDC157, CCDC159, CCDC163, CCDC167, CCDC169, CCDC169-SOHLH2, CCDC17, CCDC171, CCDC174, CCDC175, CCDC18, CCDC180, CCDC181, CCDC184, CCDC186,
CCDC191, CCDC22, CCDC24, CCDC25, CCDC28A, CCDC28B, CCDC3, CCDC30, CCDC32, CCDC34, CCDC38, CCDC39, CCDC40, CCDC42, CCDC43, CCDC47, CCDC50, CCDC51, CCDC57, CCDC59, CCDC6, CCDC60, CCDC61, CCDC62, CCDC66,
CCDC69, CCDC7, CCDC71, CCDC71L, CCDC77, CCDC78, CCDC8, CCDC80, CCDC82, CCDC83, CCDC85A, CCDC85B, CCDC85C, CCDC86, CCDC87, CCDC88A, CCDC88B, CCDC88C, CCDC9, CCDC90B, CCDC91, CCDC92, CCDC93, CCDC97, CCDC9B,
CCER1, CCHCR1, CCL1, CCL22, CCL25, CCM2, CCN1, CCN2, CCNA1, CCNA2, CCNB1, CCNB1IP1, CCNB2, CCNC, CCND1, CCND2, CCND3, CCNDBP1, CCNE1, CCNE2, CCNF, CCNG1, CCNG2, CCNH, CCNI,
CCNJ, CCNJL, CCNK, CCNL1, CCNL2, CCNO, CCNQ, CCNQP1, CCNT1, CCNT2, CCNY, CCNYL1, CCP110, CCPG1, CCR10, CCRL2, CCS, CCSAP, CCSER1, CCSER2, CCT2, CCT3, CCT4, CCT5, CCT6A,
CCT6A2P, CCT6A3P, CCT6B, CCT7, CCT8, CCZ1, CCZ1B, CD151, CD160, CD164, CD19, CD22, CD24, CD247, CD274, CD2AP, CD2BP2, CD300LB, CD300LG, CD320, CD33, CD37, CD3D, CD3E, CD3G,
CD40, CD46, CD47, CD48, CD5, CD53, CD55, CD58, CD59, CD63, CD68, CD69, CD70, CD72, CD74, CD79B, CD80, CD81, CD82, CD83, CD8A, CD99L2, CD99P1, CDADC1, CDAN1,
CDC123, CDC14A, CDC14B, CDC16, CDC20, CDC20B, CDC23, CDC25A, CDC25B, CDC25C, CDC26, CDC27, CDC34, CDC37, CDC37L1, CDC40, CDC42, CDC42BPA, CDC42BPB, CDC42BPG, CDC42EP1, CDC42EP2, CDC42EP3, CDC42EP4, CDC42SE1,
CDC42SE2, CDC45, CDC5L, CDC6, CDC7, CDC73, CDCA2, CDCA3, CDCA4, CDCA5, CDCA7, CDCA7L, CDCA8, CDCP1, CDH1, CDH15, CDH24, CDHR1, CDHR2, CDIN1, CDIP1, CDIPT, CDK1, CDK10, CDK11A,
CDK11B, CDK12, CDK13, CDK14, CDK16, CDK17, CDK19, CDK2, CDK20, CDK2AP1, CDK2AP2, CDK3, CDK4, CDK5, CDK5R1, CDK5R2, CDK5RAP1, CDK5RAP2, CDK5RAP3, CDK6, CDK7, CDK8, CDK9, CDKAL1, CDKL1,
CDKL2, CDKL3, CDKL4, CDKL5, CDKN1B, CDKN1C, CDKN2A, CDKN2AIP, CDKN2C, CDKN2D, CDKN3, CDNF, CDON, CDPF1, CDR2, CDR2L, CDRT15P3, CDS1, CDS2, CDT1, CDV3, CDYL2, CEACAM1, CEACAM5, CEACAM8,
CEBPA, CEBPB, CEBPD, CEBPE, CEBPG, CEBPZ, CECR2, CECR7, CELF1, CELF3, CELF6, CELSR2, CELSR3, CEMIP, CEMP1, CENATAC, CEND1, CENPA, CENPB, CENPBD1P, CENPC, CENPE, CENPF, CENPH, CENPI,
CENPK, CENPL, CENPM, CENPN, CENPO, CENPP, CENPQ, CENPS, CENPS-CORT, CENPT, CENPU, CENPV, CENPW, CEP104, CEP120, CEP126, CEP128, CEP131, CEP135, CEP15, CEP152, CEP162, CEP164, CEP170, CEP170B,
CEP19, CEP192, CEP20, CEP250, CEP290, CEP295, CEP350, CEP41, CEP43, CEP44, CEP55, CEP57, CEP57L1, CEP63, CEP68, CEP70, CEP72, CEP76, CEP78, CEP83, CEP85, CEP85L, CEP89, CEP95, CEP97,
CEPT1, CERCAM, CERS2, CERS4, CERS5, CERS6, CERT1, CES2, CES3, CETN1, CETN2, CETN3, CETN4P, CFAP107, CFAP119, CFAP184, CFAP20, CFAP206, CFAP20DC, CFAP210, CFAP221, CFAP263, CFAP276, CFAP298, CFAP299,
CFAP36, CFAP410, CFAP418, CFAP43, CFAP45, CFAP52, CFAP57, CFAP58, CFAP61, CFAP65, CFAP68, CFAP69, CFAP74, CFAP77, CFAP92, CFAP95, CFAP96, CFAP97, CFAP97D1, CFD, CFDP1, CFH, CFL1, CFL1P1, CFL2,
CFLAR, CFP, CGAS, CGB2, CGGBP1, CGRRF1, CHAC1, CHAC2, CHAF1A, CHAF1B, CHAMP1, CHAT, CHCHD1, CHCHD10, CHCHD2, CHCHD3, CHCHD4, CHCHD5, CHCHD6, CHCHD7, CHD1, CHD1L, CHD2, CHD4, CHD6,
CHD7, CHD8, CHD9, CHDH, CHEK1, CHEK2, CHERP, CHFR, CHGA, CHGB, CHIC1, CHIC2, CHID1, CHIT1, CHKA, CHKB, CHKB-CPT1B, CHLSN, CHM, CHMP1A, CHMP1B, CHMP2A, CHMP2B, CHMP3, CHMP4A,
CHMP4B, CHMP4C, CHMP5, CHMP6, CHMP7, CHN1, CHN2, CHORDC1, CHP1, CHP2, CHPF, CHPF2, CHPT1, CHRAC1, CHRM1, CHRM4, CHRNA5, CHRNB1, CHRNB2, CHRND, CHST10, CHST11, CHST12, CHST14, CHST15,
CHST2, CHST3, CHST8, CHSY1, CHSY3, CHTF18, CHTF8, CHTOP, CHUK, CHURC1, CHURC1-FNTB, CIAO1, CIAO2A, CIAO2B, CIAO3, CIAPIN1, CIART, CIB1, CIB2, CIBAR1, CIC, CIDECP1, CILK1, CILP, CIMAP1B,
CIMAP1C, CIMAP2, CIMAP3, CIMIP5, CIMIP6, CINP, CIP2A, CIPC, CIRBP, CIRBP-AS1, CIRSR, CISD1, CISD2, CISD3, CISH, CIT, CITED1, CITED2, CITED4, CIZ1, CKAP2, CKAP2L, CKAP5, CKB, CKLF,
CKLF-CMTM1, CKS1B, CKS2, CLASP1, CLASP2, CLASRP, CLBA1, CLCC1, CLCF1, CLCN2, CLCN3, CLCN4, CLCN5, CLCN6, CLCN7, CLDN12, CLDN14, CLDN15, CLDN23, CLDN25, CLDN3, CLDN6, CLDND1, CLDND2, CLEC11A,
CLEC16A, CLEC2D, CLGN, CLHC1, CLIC1, CLIC2, CLIC3, CLIC4, CLINT1, CLIP1, CLIP2, CLK1, CLK2, CLK3, CLK4, CLN3, CLN5, CLN6, CLN8, CLNS1A, CLOCK, CLP1, CLPB, CLPP, CLPTM1,
CLPTM1L, CLPX, CLSPN, CLSTN1, CLSTN2, CLSTN3, CLTA, CLTB, CLTC, CLTCL1, CLU, CLUH, CLUHP3, CLUL1, CLVS1, CLYBL, CMAS, CMBL, CMC1, CMC2, CMC4, CMIP, CMKLR1, CMPK1, CMPK2,
CMSS1, CMTM3, CMTM4, CMTM6, CMTM7, CMTR1, CMTR2, CNBD2, CNBP, CNDP2, CNEP1R1, CNIH1, CNIH3, CNIH4, CNKSR1, CNKSR3, CNMD, CNN2, CNN3, CNNM1, CNNM2, CNNM3, CNNM4, CNOT1, CNOT10,
CNOT11, CNOT2, CNOT3, CNOT4, CNOT6, CNOT6L, CNOT7, CNOT8, CNOT9, CNP, CNPPD1, CNPY1, CNPY2, CNPY3, CNPY4, CNR1, CNST, CNTD1, CNTFR, CNTNAP2, CNTROB, COA1, COA3, COA4, COA5,
COA6, COA7, COA8, COASY, COBLL1, COCH, COG1, COG2, COG3, COG4, COG5, COG6, COG7, COG8, COIL, COL13A1, COL14A1, COL15A1, COL16A1, COL18A1, COL19A1, COL1A1, COL1A2, COL20A1, COL23A1,
COL26A1, COL27A1, COL5A1, COL6A1, COL6A4P1, COL6A5, COL8A2, COL9A2, COLEC11, COLGALT1, COLGALT2, COMMD1, COMMD10, COMMD2, COMMD3, COMMD3-BMI1, COMMD4, COMMD5, COMMD6, COMMD7, COMMD8, COMMD9, COMP, COMT, COMTD1,
COP1, COPA, COPB1, COPB2, COPE, COPG1, COPG2, COPRS, COPS2, COPS3, COPS4, COPS5, COPS6, COPS7A, COPS7B, COPS8, COPS9, COPZ1, COQ10A, COQ10B, COQ2, COQ3, COQ4, COQ5, COQ6,
COQ7, COQ8A, COQ8B, COQ9, CORIN, CORO1A, CORO1B, CORO1C, CORO2A, CORO7, CORO7-PAM16, COTL1, COX10, COX11, COX14, COX15, COX16, COX17, COX18, COX19, COX20, COX4I1, COX5A, COX5B, COX6A1,
COX6B1, COX6C, COX7A1, COX7A2, COX7A2L, COX7B, COX7C, COX8A, COXFA4, COXFA4L2, COXFA4L3, CPA1, CPAP, CPD, CPEB1, CPEB2, CPEB3, CPEB4, CPED1, CPLANE1, CPLANE2, CPLX2, CPLX3, CPNE1, CPNE2,
CPNE3, CPNE4, CPNE5, CPNE7, CPNE8, CPNE9, CPOX, CPPED1, CPQ, CPS1, CPSF1, CPSF2, CPSF3, CPSF4, CPSF6, CPSF7, CPT1A, CPT2, CPTP, CPZ, CR1L, CRABP2, CRACR2A, CRACR2B, CRADD,
CRAMP1, CRAT, CRB2, CRB3, CRBN, CRCP, CREB1, CREB3, CREB3L1, CREB3L2, CREB3L4, CREBBP, CREBL2, CREBRF, CREBZF, CREG1, CRELD1, CRELD2, CREM, CRH, CRIM1, CRIP1, CRIPT, CRK, CRKL,
CRLF2, CRLF3, CRLS1, CRNDE, CRNKL1, CROCC, CROT, CRPPA, CRTAC1, CRTAP, CRTC1, CRTC2, CRTC3, CRY1, CRY2, CRYAA, CRYAB, CRYBB2P1, CRYBG1, CRYL1, CRYM, CRYZ, CRYZL1, CS, CSAD,
CSAG1, CSDE1, CSE1L, CSF1, CSF2RA, CSF2RB, CSF2RBP1, CSF3, CSGALNACT1, CSGALNACT2, CSK, CSKMT, CSMD3, CSNK1A1, CSNK1A1P1, CSNK1D, CSNK1E, CSNK1G1, CSNK1G2, CSNK1G3, CSNK2A1, CSNK2A2, CSNK2B, CSPP1, CSRNP1,
CSRNP2, CSRP1, CSRP2, CST3, CSTB, CSTF1, CSTF2, CSTF2T, CSTF3, CSTPP1, CT45A1, CT45A6, CT55, CT62, CTBP1, CTBP1-DT, CTBP2, CTBS, CTC1, CTCF, CTCFL, CTDNEP1, CTDP1, CTDSP1, CTDSP2,
CTDSPL, CTDSPL2, CTF1, CTH, CTHRC1, CTIF, CTNNA1, CTNNA2, CTNNA3, CTNNAL1, CTNNB1, CTNNBIP1, CTNNBL1, CTNND1, CTNND2, CTNS, CTPS1, CTPS2, CTR9, CTSA, CTSB, CTSC, CTSD, CTSF, CTSH,
CTSL, CTSO, CTSS, CTSV, CTSZ, CTTN, CTTNBP2, CTTNBP2NL, CTU1, CTU2, CTXN1, CUEDC2, CUL1, CUL2, CUL3, CUL4A, CUL4B, CUL5, CUL7, CUL9, CUTA, CUTC, CUX1, CWC15, CWC22,
CWC25, CWC27, CWF19L1, CWF19L2, CXADR, CXCL1, CXCL11, CXCL12, CXCL2, CXCL3, CXCR4, CXorf38, CXorf58, CXorf65, CXXC1, CXXC5, CYB561, CYB561A3, CYB561D1, CYB561D2, CYB5A, CYB5B, CYB5D1, CYB5D2, CYB5R1,
CYB5R2, CYB5R3, CYB5R4, CYB5R5, CYBA, CYBC1, CYBRD1, CYC1, CYCS, CYFIP1, CYFIP2, CYLD, CYP11A1, CYP1A1, CYP1B1, CYP20A1, CYP26A1, CYP27B1, CYP2R1, CYP2U1, CYP39A1, CYP3A5, CYP46A1, CYP4F3, CYP4V2,
CYP51A1, CYREN, CYRIA, CYRIB, CYSRT1, CYSTM1, CYTH1, CYTH2, CYTH3, CYTOR, CZIB, D2HGDH, DAAM1, DAB1, DAB2, DACT1, DACT3, DAD1, DAG1, DAGLA, DAGLB, DALRD3, DANCR, DAND5, DAP,
DAP3, DAPK1, DAPK2, DAPK3, DAPP1, DARS1, DARS2, DAXX, DAZAP1, DAZAP2, DBF4, DBF4B, DBI, DBIL5P, DBN1, DBNDD2, DBNL, DBP, DBR1, DBT, DCAF10, DCAF11, DCAF12, DCAF12L1, DCAF13,
DCAF15, DCAF16, DCAF17, DCAF4, DCAF4L2, DCAF5, DCAF6, DCAF7, DCAF8, DCAKD, DCBLD1, DCBLD2, DCDC1, DCHS2, DCK, DCLK2, DCLRE1A, DCLRE1B, DCLRE1C, DCP1A, DCP1B, DCP2, DCPH1, DCPS, DCTD,
DCTN1, DCTN2, DCTN3, DCTN4, DCTN5, DCTN6, DCTPP1, DCUN1D1, DCUN1D2, DCUN1D3, DCUN1D4, DCUN1D5, DCXR, DDA1, DDAH1, DDAH2, DDB1, DDB2, DDHD1, DDHD2, DDI2, DDIAS, DDIT3, DDIT4, DDIT4L,
DDOST, DDR2, DDRGK1, DDT, DDX1, DDX10, DDX11, DDX11L2, DDX12P, DDX17, DDX18, DDX19A, DDX19B, DDX20, DDX21, DDX23, DDX24, DDX25, DDX27, DDX28, DDX31, DDX39A, DDX39B, DDX3X, DDX3Y,
DDX41, DDX42, DDX43, DDX46, DDX47, DDX49, DDX5, DDX50, DDX51, DDX52, DDX53, DDX54, DDX55, DDX56, DDX59, DDX6, DDX60, DDX60L, DEAF1, DECR1, DECR2, DEDD, DEDD2, DEF6, DEF8,
DEFB133, DEGS1, DEK, DELE1, DENND10, DENND10P1, DENND1A, DENND1B, DENND1C, DENND2A, DENND2C, DENND2D, DENND3, DENND4A, DENND4B, DENND4C, DENND5A, DENND5B, DENND6A, DENND6B, DENR, DEPDC1, DEPDC1B, DEPDC4, DEPDC5,
DEPDC7, DEPP1, DEPTOR, DERA, DERL1, DERL2, DERL3, DES, DESI1, DESI2, DET1, DEUP1, DEXI, DFFA, DFFB, DGAT1, DGAT2, DGCR2, DGCR5, DGCR6, DGCR6L, DGCR8, DGKA, DGKD, DGKE,
DGKG, DGKH, DGKI, DGKQ, DGKZ, DGLUCY, DGUOK, DHCR24, DHCR7, DHDDS, DHDH, DHFR, DHFR2, DHODH, DHPS, DHRS1, DHRS11, DHRS12, DHRS13, DHRS3, DHRS4, DHRS4-AS1, DHRS4L1, DHRS7, DHRS7B
